# RP11-178G16.4

Organism: Homo sapiens
Source: miEAA, NPInter mature

microRNAs (3):
- hsa-miR-138-2-3p
- hsa-miR-192-3p
- hsa-miR-215-5p
